# axon (GO:0030424)

Organism: Danio rerio
Source: FishEnrichr library GO Cellular Component 2018
Set type: genes annotated to a Gene Ontology cellular component

Genes (64):
alcama, alcamb, als2a, bdnf, calcr, ccka, cckb, ccsapa, ccsapb, cntf, comtb, ctnna2, dnm1a, dnm1b, dnm2a, dnm3a, fez1, fmr1, fxr1, fxr2, igf1ra, igf1rb, insra, insrb, kcna1b,
kcna2b, kcna3a, kcna4, kcnc1a, kcnc1b, kcnc2, kcnc3a, kcnc4, kif1aa, kif1ab, kif1b, kif1c, LOC100537815, m17, ncam3, ngfa, ngfb, ntf3, ntrk1, ntrk2a, ntrk2b, ntrk3a, ntrk3b, ompb, psen2,
rab11a, rab11al, rab3aa, rab5ab, ret, ror1, ror2, rufy3, shtn1, si:ch211-57i17, si:ch73-334d15, si:dkey-288i20, slc6a1a, slc6a1b
